PMC2634968__F7
Homo sapiens, Harmonizome dataset PFOCR Pathway Figure Associations 2024

Identification of Potential Pathway Mediation Targets in Toll-like Receptor Signaling (Pathway Figure Optical Character Recognition, )

Study: PMC2634968
Link: https://pfocr.wikipathways.org/figures/PMC2634968__F7.html
Set type: pathway
Association: protein-pathway associations extracted from figures in published literature
Measurement: association by literature curation

Genes (13):
IRAK1, TLR1, TLR4, TRAF6, TLR10, TLR2, TIFA, TLR6, TLR7, TLR5, MYD88, TLR8, TLR9
